Organism: Rattus norvegicus
Source: Alliance of Genome Resources disease annotations
Evidence codes: IEA electronic annotation

Associated genes (3):
- Apob (apolipoprotein B): marker via orthology, IEA based on APOB (Hsa)
- Cyp1a1 (cytochrome P450, family 1, subfamily a, polypeptide 1): implicated via orthology, IEA based on CYP1A1 (Hsa)
- Ppard (peroxisome proliferator-activated receptor delta): marker via orthology, IEA based on PPARD (Hsa)

Further genes annotated to more specific terms (169):
Abcc2, Abo, Abo2, Abo3, Ace, Actr3, Adrb2, Alb, Alox5, Antxr1, Anxa2, Anxa8, Apc, Apoa1, Apoe, Arid1a, Asph, Atg101, Axin2, Bap1, Becn1, Birc3, Braf, Bub1b, Calr,
Ccr5, Cdk1, Cdkn2a, Cdkn2b, Cfl1, Clptm1l, Cycs, Cycs-ps9, Cycsl2, Cyp17a1, Dact2, Ddr2, Dpyd, Egf, Epo, Epor, Ezh2, Fas, Faslg, Fgf2, Foxp3, Fscn1, Fut1, Fut2, Gata6,
Gli1, Gnas, Gpx3, Gstm1, Gstm2, Gstp1, Hdac6, Hgf, Hsp90aa1, Hsp90ab1, Idh1, Idh2, Ifitm1, Il10, Il1r2, Il4r, Il6, Ins1, Ins2, Junb, Keap1, Kit, Kmt2c, Kras, Krt7,
Lcn2, LOC100911252, LOC102554637, Lrp1b, Mdm2, Met, Mgmt, Mir152, Mir155, Mir192, Mir200b, Mir21, Mir221, Mir31, Mir494, Mki67, Mmp2, Mmp9, Msln, Mthfr, Mtus1, Muc1, Muc16, Muc2, Muc3a,
Muc3l1, Muc4, Muc5ac, Muc5b, Muc6, Nat1, Nat2, Nat3, Ncam1, Nos2, Notch1, Nr1h4, Ogg1, Osbp2, Osbpl7, Panx2, Pawr, Pbrm1, Pir, Ppia, Ppial4d, Ppp3ca, Prex2, Prrg4, Prss2,
Prss2l1, Prss3, Prss56, Ptch1, Pten, Ptgs2, Rac1, Rassf8, Rbp4, Reg1a, Rictor, Rnf39, Rnf43, Runx1, Runx3, Slc4a4, Slc60a1, Slc7a5, Smad4, Socs3, Sox17, Sox2, Tep1, Terc, Tert,
Tgfa, Tgfb1, Tgfbr2, Thbs1, Tjp1, Tnc, Tnfaip3, Try10, Try5, Ttr, Tymp, Ubr5, Ugt1a7c, Ugt1a8, Ugt1a9, Wdhd1, Wnt9a, Xpo1, Xrcc1

Disease: biliary tract cancer
A hepatobiliary system cancer that results in malignant growth located in the gallbladder or located in the bile duct.
Identifier: DOID:4607
Synonyms: malignant tumour of biliary tract
Parent terms: is a hepatobiliary system cancer
Child terms with annotated genes: gallbladder cancer (43); bile duct cancer (137)
